# GO0008236 serine type peptidase activity

Organism: Homo sapiens
Source: miEAA, miRWalk GO mature

microRNAs (27):
- hsa-let-7b-5p
- hsa-let-7f-5p
- hsa-miR-1-3p
- hsa-miR-106b-5p
- hsa-miR-10a-5p
- hsa-miR-124-3p
- hsa-miR-128-3p
- hsa-miR-1301-3p
- hsa-miR-138-5p
- hsa-miR-142-3p
- hsa-miR-155-5p
- hsa-miR-16-5p
- hsa-miR-197-3p
- hsa-miR-222-3p
- hsa-miR-224-5p
- hsa-miR-26b-5p
- hsa-miR-27b-3p
- hsa-miR-30a-5p
- hsa-miR-335-5p
- hsa-miR-375-3p
- hsa-miR-484
- hsa-miR-516a-5p
- hsa-miR-615-3p
- hsa-miR-744-5p
- hsa-miR-877-5p
- hsa-miR-93-5p
- hsa-miR-935
